Gene list: TAS2R7
Species: Homo sapiens
Database: Enrichr library BioPlex 2017
Set type: proteins that physically interact with the named protein or belong to its complex
Resource: http://bioplex.hms.harvard.edu/

Genes (11):
- ACTBL2 (actin beta like 2)
- ATP2B4 (ATPase plasma membrane Ca2+ transporting 4)
- BIRC2 (baculoviral IAP repeat containing 2)
- CCNYL1 (cyclin Y like 1)
- CD2AP (CD2 associated protein)
- EPHA2 (EPH receptor A2)
- GNAQ (G protein subunit alpha q)
- INTS12 (integrator complex subunit 12)
- MICAL1 (microtubule associated monooxygenase, calponin and LIM domain containing 1)
- MVB12A (multivesicular body subunit 12A)
- PRKCA (protein kinase C alpha)
